# chromosome segregation: abnormal (cincreasin)

Organism: Saccharomyces cerevisiae S288C
Source: Saccharomyces Genome Database phenotype annotations

Genes whose perturbation gives this phenotype (1):
- CIN8 (kinesin motor protein CIN8): null, classical genetics PMID:15936280

Parent terms: is a chromosome segregation: abnormal
